GO term: calpain complex
Species: Danio rerio
Database: Gene Ontology annotations
Description: A calcium-dependent protease complex that processes its substrate by limited proteolysis rather than degrading it. In some cases limited proteolysis is required for the activation of its substrate.
Identifier: GO:0110158
Parent terms: is a caspase complex; part of cytoplasm
Aspect: cellular component
Evidence codes: IBA biological aspect of ancestor

Genes annotated directly (1):
- capns1a (calpain, small subunit 1 a): part of, IBA
